# estrone sulfotransferase activity

Organism: Danio rerio
Source: Gene Ontology annotations
Aspect: molecular function
Evidence codes: IDA direct assay

Catalysis of the reaction: 3'-phosphoadenosine 5'-phosphosulfate + estrone = adenosine 3',5'-bisphosphate + estrone 3-sulfate.

Genes annotated directly (1):
- sult1st2 (sulfotransferase family 1, cytosolic sulfotransferase 2): enables, IDA PMID:14726148

Identifier: GO:0004304
Synonyms: estrone sulphotransferase activity
Parent terms: is a sulfotransferase activity
